Set: G82830MN
Species: Homo sapiens
Database: Harmonizome dataset GlyGen Glycosylated Proteins
Link: https://glygen.org/glycan/G82830MN
Set type: glycan
Association: protein-ligand (chemical) associations curated from protein association studies
Measurement: association by literature curation

Genes (164):
SERPINA4, PTPRF, AZGP1, SERPINA5, PTK7, CD68, AEBP1, EPCAM, IGHG4, APOD, NRG1, C4BPB, PODN, TLL1, NRCAM, ASAH1, CSN1S1, ADAM15, C2, GNPTAB, ADGRF5, NCAM1, FGB, LAMP2, HPX,
MPZL1, CLU, IL33R, DSC2, MRC2, IGHD, EFNA3, FETUB, ALCAM, CALU, FBN1, SERPING1, CFB, ORM1, CFHR4, CPD, SERPINA1, KLKB1, KNG1, VCAM1, COL6A1, LAMC1, HSPA1B, SELENOP, APOH,
IGHA2, C4B, CFHR2, EMSY, ANPEP, FCGBP, LTBP1, LRP1, THBS1, COL12A1, IGDCC4, MSLN, SCARB2, NEO1, LTF, PIP, LUM, ACE, HSPA1A, PTPRK, COL6A3, C4A, CD44, PTGFRN, CD276,
PLXNB2, CD24, JCHAIN, BMP1, FCGR3B, IGHM, ATRN, ENTPD2, MRC1, C9, TNC, SERPIND1, F3, FMOD, VTN, AMBP, AFM, PTGDS, ECM1, UMOD, TLL2, TM9SF3, AGRN, SHBG, HSPA1L,
DCN, POSTN, ISLR, PIGR, ASGR2, CPXM2, CNTN4, IGSF8, CDH13, PRELP, ANGPTL2, LRG1, ORM2, HSPG2, CP, HP, A2M, PCDH9, SEMA7A, ANO6, OLFML3, APOB, SERPINA6, FRZB, ITIH1,
FN1, ITIH3, LAMA4, KLK3, LAMP1, MDN1, SERPINC1, ITIH5, CD59, PTPRC, CR1, AHSG, DSG2, CFHR1, QSOX1, SPARC, ITIH4, EFNB2, EGFR, SERPINA3, SEMA6A, C4BPA, CFH, ICAM2, LAMA2,
ITIH2, GLG1, HOXB3, LPA, VWF, COL6A2, NFASC, MPZ, CFI, TENM2, PGLYRP2, BGN, ERAP2, IL6ST
